MutLgamma complex
Sus scrofa, Gene Ontology annotations

A heterodimer involved in the recognition of base-base and small insertion/deletion mismatches. In S. cerevisiae the complex consists of two subunits, Mlh1 and Mlh3.

Identifier: GO:0097587
Parent terms: is a mismatch repair complex
Aspect: cellular component
Evidence codes: IEA electronic annotation

Genes annotated directly (2):
- MLH1 (mutL homolog 1): part of, IEA
- MLH3 (mutL homolog 3): part of, IEA
